# Lymphoblastoid BTO:0000773 X126.126 HM37.GM12878

Organism: Homo sapiens
Source: Enrichr library ProteomicsDB 2020
Set type: proteins with high abundance in a cell line or tissue by mass spectrometry
Resource: https://www.proteomicsdb.org/

Genes (875):
SMPD4 CHMP3 NSMCE4A ARL2BP PTCD1 CASP8 PISD EMC10 XRCC1 LRRC8A SPTY2D1 ANKLE2 RBCK1 ATXN2 PIEZO1 SLC20A1 SMPD2 JUNB SLC25A17 TMCC3 TAF5 H1-4 SMG7 GOLGB1 CCDC61
TRIP11 EARS2 OFD1 SCAF11 CEPT1 PHF14 DDX27 BAZ2A RNMT USP40 ZC3H4 MTHFS ARHGAP39 ARFRP1 EIF1AY ARAF TRIT1 POU2F2 MTMR3 SNX14 MAEA GTF2IRD1 CBFA2T2 NUSAP1 BCOR
TCF3 TUT7 AVEN INCENP MLH1 UROS DTNBP1 BIRC6 TOP3A CUL5 C4orf36 AHCTF1 NUP214 SREBF2 LEO1 BRAP UTP14A EDC4 C7orf25 PYCR3 VPS53 TDP1 NOC3L PLEKHO1 ITGB1BP1
IGHMBP2 RNASEH1 PTPN2 WDR11 RNF181 PANK4 SNX11 MRPS35 CHKA ZW10 TSLIG3A RIPK3 ZFC3H1 MAST3 CNTNAP1 TNRC6C ZC3H11A OASL TMC6 DMAP1 POLR2B CENPB NEDD1 FAAP100 ANAPC7
CCNT1 GOLGA2 ECE2 SIPA1L3 GPR15 WDR41 USP13 GNB3 USP1 CCDC93 UTP18 PRC1 SMARCAD1 FLYWCH2 NOM1 TEX30 HECTD1 RWDD2B RBBP5 IRGQ BCKDK SRF AVL9 SNUPN CD72
SAMD9L GTF2A2 TMEM9B CHTF18 RFC1 NPRL3 MAP7D1 MED24 MALT1 CTDSPL2 CLASP2 VTI1B ADAP1 PTCD3 TRAPPC10 MIER1 PRRC2A CWC27 SP3 IPO8 TTC21B ASCC2 PPWD1 DNTTIP2 HAX1
ZNF512 GNG7 EVI5 WDR26 EIF2AK3 SRFBP1 NCAPG ATPAF1 UBAP2 DHDDS RSL24D1 TUBGCP3 GNB1L CCDC134 RNF40 NTPCR ALG8 ERAL1 SIPA1L1 CHID1 OXSM SLC43A2 PLEKHM1 PIK3AP1 STARD13
EXOC5 EIF2B5 FYTTD1 FARS2 TDRD3 ZC3H18 MSL1 MAU2 MAPKAPK3 AKAP13 POGZ ISY1 COMMD8 AGFG2 KMO RAD1 SMG5 CUL4B NDUFA7 PRKD2 MIOS PDS5A STK38L CCDC88C MACO1
ATG3 ITGB8 HINT3 FBXO7 TERF2 CDKAL1 NSUN2 DNAJC10 NDUFAF1 TSC1 PHF21A RNF123 CASP9 AHCYL1 IFRD2 RIF1 NMRAL1 ING1 TMC8 SUPT4H1 RAD50 UBL7 TUBGCP6 FAF2 MEMO1
LSM14B ANKRD39 SARM1 SAMSN1 DDB2 ZCCHC10 ANKHD1 DNAJC5 ATP2B1 LRWD1 RPAP3 FKBPL SURF6 PELO ELP3 IRF9 RAB29 DNAJC13 PMS2 PTDSS1 ZDHHC5 HDGFL3 UBE2G2 PPIG GIMAP6
ARID1B TMLHE JUND TTC7A TRERF1 ADPRS RAD17 DNAJB11 GXYLT1 ZCCHC17 METTL17 CIZ1 VPS4A DPH1 PIK3C3 PRKACA UNC119B RIOK3 TBCK SLC4A2 MTMR1 UQCC4 VARS2 EXOC2 BCS1L
SBF1 RSRC1 SLC25A40 TBC1D13 TTF2 POLR1A TNFSF14 ZFYVE1 CLIP2 RBM10 TSPYL5 TRIM5 MRPL18 IP6K1 RLF USP8 SNX8 ST6GAL1 LENG9 DTX3L MT-ND3 MITD1 WDHD1 SENP6 ARMC8
RABEPK VPS13C WDR46 GET4 HCCS PRPF3 USP30 CTR9 CHD2 HSH2D CCNL1 MANSC1 CDC27 UPF3B MTHFSD TXLNA MED14 PARL GOLM2 DPP8 ECSIT DUSP22 ACY3 GBF1 GPCPD1
TRIM21 POLR3C C18ORF21 GOLPH3L SAP30 TBL1XR1 BOD1L1 BNIP2 TOPBP1 DDX19B ZC3H8 SMAD2 SLC25A12 ZNF148 MYCBP2 YLPM1 TTK PAN2 POLB IRF5 KIF15 POLD3 KCNN4 METTL8 TNFRSF13B
STAU2 PTPRA NUDCD3 PNPLA4 HERC4 SMARCD2 PSEN1 ANAPC2 CPSF2 AP5M1 ALKBH2 KDM1A SMARCC2 SWAP70 VWA5B1 PPP6R1 CD2BP2 DNAJB12 GUK1 PDCD7 OPTN UHRF2 LARP7 SLC5A3 SLC12A6
NEDD4L RPUSD4 GOPC DAPK1 PDHX ODR4 AHDC1 PHACTR4 PSMG3 ELL USP28 CCM2 STAP1 SPEN CUL1 DDX3Y GTF2E2 KIF3B KTI12 MMAA KDM3B TMEM222 TMF1 CCND2 GORAB
ZNF622 MORF4L1 BLOC1S2 CRYZL1 PHF2 SMARCAL1 DOK1 IRAG2 SLFN5 WDR91 SMAD3 USP15 CYB561A3 PHC3 HMGXB4 TNRC18 GRHL2 PHIP RING1 FNTB GBP4 ELF1 NF2 RASSF2 CLCN7
PATL1 INPP5D NUDT9 VPS26B LRRC41 SIK2 TRIP12 CD300A FABP3 CDCA7 GAR1 OSBPL8 RMI1 SNX25 CSTF2T KDSR UHRF1 TSLIG3B DNM3 KIAA2013 C6orf47 OGT DAXX CXXC1 GPR107
SEC22A FAM91A1 OSTF1 FLI1 UTP20 RBM12B GPATCH1 SCAF1 USP48 BARD1 WDFY4 RABGGTB PI4KA PLEKHA2 LATS1 HS2ST1 MBD1 GIMAP5 MTPAP BPNT2 CLDND1 ATG101 UPF2 MTCH1 EIF5B
STRN4 PRRC2C DDHD2 MNX1 BRCA1 EPC1 PNISR FCER1G MTMR6 KIF18B MON1B BCL2L13 HNF1B PHF12 LYST WDR5 TTC33 BUB1 ZC3H13 REST GATB CCDC86 MRPS21 RFC3 PLEKHD1
MAP7D3 METTL2B CYLD KAT8 MYO18A SCRN2 CSPP1 MAP3K4 ZMIZ2 BRD4 KIFC1 LIMK1 CIB1 CLASRP TIPIN PRIM2 SHCBP1 GTSE1 CSNK1D SMC3 KIN FCHSD2 CHD1 COPG2 GPR180
IDE PIGT SYNE3 CLCN3 DDX54 TOP3B NME7 USP36 NOL7 MLKL SYNRG PSMC3IP ZFR SSBP3 MAD1L1 AFTPH RFC4 CELF2 RNF113A FAM120A TSPAN33 OAS1 CHERP ACBD6 LACTB2
PHKA2 PIK3R4 TBCC POLR1B STRBP NDE1 APTX CEP43 STAT2 SASH3 KDM6A NUFIP1 SH3BP1 ACAP2 GRIPAP1 LRCH1 SMC1B MARF1 NBAS ZNF516 DCP2 ZNHIT2 MIPEP VAV1 PWWP2A
STK3 TXNDC11 ATP8A1 TSC2 MIEF1 TCF25 CD180 FNBP4 CDK4 ELP6 CDC5L EXOC4 CAB39L SKIC3 XAB2 BMI1 LARP6 NBN HLA-DMB MAP2K4 LAMP3 CLASP1 NFYB LARP4 SLBP
QRSL1 MTMR14 RAB22A NKTR STEEP1 RFXAP COQ7 DERA SUPV3L1 CCAR1 RRN3 SRA1 RRP7A HACD2 SNF8 TBCE MKI67 FTO TTI2 BAZ1A CNOT2 NCOR2 GLT8D1 NSD2 PPP2R5D
HLA-DOA CD79A WDR76 CPNE8 MPHOSPH8 STK17A SMC6 RRP15 NOL8 MIS18BP1 RIMOC1 PITHD1 CEP55 CASZ1 YY1 POLR2A SMN2 NR3C1 VCPIP1 NOA1 POLD2 TRAPPC11 NCOA7 CCNA2 TBC1D5
NUP98 NDEL1 DENND4A CKAP2 EEF2K CD22 CDC50A ARHGAP15 SFSWAP BBX PRRC2B TTC9 BRMS1L MAGED1 ZNFX1 TUT1 EZH2 POLI C2orf69 ATAD1 RABEP2 DNMT1 PTPN9 SELENOT PPP4R3A
SKIC2 CIRSR ASL TARBP1 SIN3B ADAT1 BMP2K RANBP2 HGS GTF2H1 RBM15 COMMD7 PLXNA2 EXOC3 FPGS FCF1 DRAP1 INTS1 MAP3K2 NDUFV3 WDR70 ORMDL2 PRMT2IP SP1 NEK6
ITPR2 SGPP1 NDUFS3 VPS18 MFAP1 IPO13 ORC6 TIMELESS ALKBH1 MED20 MYD88 KAT14 PGGT1B TBC1D20 SUZ12 NIFK DHX37 N4BP1 CCDC59 ZNF281 CCDC88B CALCOCO2 EIF4ENIF1 RFX5 CWC25
TOR3A TMEM126A RNF34 JTB TFDP1 TTC3 QTMAN ERCC3 CCR10 CKAP5 ITSN2 SNX17 GUF1 MTHFR CERS4 FLVCR1 HDAC1 RPRD2 UTP23 RBM33 SEL1L TMEM131L TBK1 EIF4E2 TPX2
WDR48 CLP1 ATXN3 KLF13 SIRPA SSBP4 CCDC97 ANAPC1 WNK1 FBXO11 TNFRSF8 NDC80 SLC4A1AP RNGTT PSME4 YEATS2 RAB24 HTRA2 ZBTB2 ITGA4 CTNNBL1 AAGAB WBP4 KRR1 GCC1
LAT2 SLFN13 THTPA THOC2 HPS6 CD99L2 XRCC4 CEP290 DDX49 RGL2 RABEP1 INTS6 TRAF4 MAT2B APOBEC3C PLXNB2 POLA2 TPCN1 MED17 ATM RBM27 ADNP ARFGAP1 STARD7 VAV2
TRIM38 TRIM26 CCDC28B NCOA3 LMTK2 BAG1 CBX4 TENT4B MRPL24 SCAI TRAF2 PRPF38B CBL TXNL4B LRCH3 NKRF ZNF638 RBBP6 IFRD1 MEFV DHODH CRACR2A CD38 SEH1L RIC1
GINS1 ZBTB11 AKT1 CARD8 INPP4A SPG11 TBX3 TAOK3 EHBP1L1 FXYD2 COX18 PUS1 SPC25 TMEM201 LARP1 RNF214 RPUSD3 PPP3CB DUS1L GTF2I ZFPL1 DGKE TBC1D10C EIF2B2 PRPF40A
RHOT2 RBM19 GTF3C3 TELO2 ARL6IP6 RNF220 PSD4 ZWINT CENPC SCAF8 TSSC4 NADSYN1 INTS11 TRMT1L MORF4L2 FUT8 KLF16 UPF1 UFD1 SMCHD1 ZMYND8 BRPF1 PEPD SMARCA4 IL3RA
